Organism: Homo sapiens
Source: Harmonizome dataset DISEASES Text-mining Gene-Disease Association Evidence Scores
Set type: disease
Association: gene-disease associations from automated text-mining of biomedical literature
Measurement: association by text-mining

Genes (805):
ALPG, ALPP, ALPL, ABCB11, ABCB4, GGT1, ATP8B1, NR1H4, GOT1, SLC10A1, GOT2, SLC25A13, CCK, ABCC2, ALB, CYP7A1, GGT2P, ABCC4, VPS33B, SLCO1C1, ABCC3, SLCO4A1, F2, NR1I3, NR1I2,
SLCO1B1, SLC10A2, GPBAR1, JAG1, NT5E, NR0B2, VIPAS39, TNF, CD79A, LCAT, UTP4, LAP3, KRT7, ELOVL6, CRP, SEPSECS, GUSB, AFP, IL6, TJP1, NISCH, CD4, DNAH8, HLA-C, RNASE2CP,
KRT19, MARS1, SST, PCNA, HSD3B7, CAT, BCS1L, SLCO1A2, BCHE, GCG, ABCG8, SLC51A, CYP8B1, CLDN1, BAAT, MPO, SOD2, AQP8, TGFB1, SLC51B, ABCG5, OCLN, CFTR, UGT1A5, UGT1A1,
LTF, TTR, CP, SLC22A8, SLCO1B3, CYP3A4, DHRS9, CLDN7, RAB11A, SCTR, SLC25A37, TP53, RELT, SERPINA1, INS, FGF19, GSTA1, ONECUT1, PER2, IL1B, GSTA2, SORD, SP100, HNF1B, UGT1A4,
GPX5, GSTA3, UGT1A3, GPX4, ICAM1, GPX1, GSTA4, UGT1A6, RXRA, TJP2, ABCB1, ASS1, SOBP, HIVEP1, PRLR, UGT1A10, MRPS7, NCAM1, KHDRBS3, MADCAM1, CCL25, CASP3, BPI, ENPP2, UGT1A7,
HP, SLC23A1, HPR, DGUOK, CFC1, UGT2B4, CYP27A1, UGT1A8, AKR1D1, CCN2, HNF1A, KRAS, SLCO2B1, PER1, TNFRSF21, UGT1A9, SULT2A1, HES1, CELA3B, GPT2, F3, PRTN3, SLC22A7, SLC4A2, HLA-A,
TLR4, SERPINC1, MUC6, CELA1, CD68, IL2, DECR1, DNTT, GAST, HAL, BAX, IGF1, GOT1L1, IL2RA, OTC, NRAS, PTGIR, TIMP1, LPA, SLC35A2, CD40LG, SMUG1, FTH1, LYZ, FTL,
ATP8B2, CDC50B, ABO, HRAS, CYP2B6, MUC5B, TDH, GPT, FN1, SLC22A1, PPARA, ABCG2, PKHD1, FECH, MUC2, PER3, NOTCH2, PLA2G1B, HNF4A, SPATA20, NOTCH2NLA, KRT20, SCO1, HSF4, CTSG,
ACP3, SQOR, GSR, CASP8, FOXP3, POMC, IL10, APOB, ANPEP, EBAG9, STK10, UTP3, ERP29, ATP8B3, ABCC1, CA2, B3GAT2, TJP3, BBS2, HHAT, MGAM, ALPI, XPNPEP1, PTPRE, ADD3,
PENK, SLC27A5, OR4F29, IL21R, RIMBP2, MICA, TGFBR2, CABIN1, CHGA, KRT8, HLA-DRB1, SLC45A2, SYP, FCGBP, RNASEH2A, ATP8B4, RDX, MMP2, RBMY1A1, DLAT, GPR35, VDR, CCL2, LPCAT3, NPC1,
LPCAT1, HAMP, BLVRA, RFX6, F8, HLA-B, KIAA0586, CXCL8, IFNA2, CEACAM1, PIDD1, FUT2, TAC1, LPCAT2, FASLG, MPV17, AKT1, DAGLB, PPARG, PAPSS2, ELANE, PPY, GALK1, SRPK3, MST1,
BGLAP, NOTCH1, CUTA, PNLIPRP1, EDN1, ENAM, JUN, SIK3, KRT18, GP1BA, TNFRSF1B, FBL, TF, PTGS2, APOE, PLG, CLDN12, ESR1, APOA1, GJB6, CDKN2A, KCNIP4, MARCHF6, PPIG, HGS,
CLDN4, MLN, CYB5A, MIR1273D, CCR5, PRSS1, PGRMC1, B3GAT1, CTSC, SMAD3, HLA-E, GRP, SCD, MMP3, SPP1, NTS, IDH3G, UGT3A1, FABP6, F12, ITGAM, FBLL1, HMOX1, FGD5, HADHA,
GSS, AKR7A3, CXCL10, S100A9, ACTB, FUT3, AP1S1, HEXD, STAT3, ADH5, F5, CYP1A2, CD19, CYP2E1, LIPC, ZNF135, ATP8A1, PKM, MUC1, KIF12, PTH, CYP7B1, ADGRL4, PDZD2, CD34,
SLC22A4, LOXL2, ALDOC, PEX14, PNPLA3, MNT, FLNA, POR, ASGR2, ATP11C, CA3, OGDH, PIGA, NPC2, ACTG1, NPS, ESR2, GRHL1, VCAM1, ALG8, KMT2A, LEP, CLEC3A, CHRM2, NDUFS4,
SMAD2, NFIC, NDUFS3, LIG3, SLC6A7, ENTPD3, PHF20, NFIX, ASGR1, CLEC2B, MPIG6B, TLR3, ENO1, NR3C1, INHBC, APOC3, SSR4, PDGFB, VPS33A, ATP8A2, NFIA, ITGA2, FSCN1, MCF2L, ENO2,
MET, SLCO3A1, IL12B, CAPN7, VIP, CPLX3, FADD, EXOC7, TNFSF10, CDH1, CLEC10A, COASY, SLC4A4, NFIB, SPINK1, NR1H3, SBDS, DMBT1, PLXNB3, IRAK1BP1, CD44, VEGFA, S100A4, PDIA4, PNLIP,
CD86, TES, COL1A1, IFNA1, PEMT, NT5C3A, CDX2, APEH, EFS, HPCA, GRAP, TPGS2, NASP, SEC23B, PAAF1, SLC22A6, TREM1, KRT81, HOPX, CTRB1, CHRM3, TARP, TTC39A, REG1B, RPL5,
TIMM13, KYAT1, DCLK1, SLC6A20, MLC1, MX1, XYLT2, BLOC1S3, CXCR6, COX17, PPARGC1B, ELF3, ATP5PF, PPT1, F10, PTGIS, DUSP8, MAN1A1, ACAP3, GPC1, PCNT, EVL, COL4A1, DLG5, MSR1,
AK7, DUT, ARL6IP5, GEN1, LIN37, CHD1L, FHL1, USF2, AZU1, MAP9, STX3, NOD2, IGLV1-47, LDOC1, KIFC3, HLA-DRB3, ALDOB, REG1A, RAP2A, OLFML3, TNFRSF25, GPC6, LBP, HLA-DRB4, MMP15,
CIC, FBXO8, TLR7, SLC25A20, NPPA, TRIM37, CARD10, CCBE1, CD93, LRBA, SLC22A5, THAP3, DAPK1, MICB, SNN, SP140, DHX9, OPTN, DPF2, MATK, NOX3, CXCL16, NOVA2, CTDSP2, ADAD1,
PPFIBP2, MIXL1, ID4, PRDM2, STPG1, BANF1, TCF4, NT5C, API5, HLA-DRB5, NUDT1, ZMIZ1, PGF, SIGLEC10, LHX2, PDX1, MASP1, EDA, PEG10, FKBP4, ERAS, SLC35B4, MUC4, RBMS1, AQP9,
HLX, IL21, MT1A, COL3A1, NAA50, SH2D1A, RYBP, PKD1P6, ARHGEF12, SMAD4, IL33, SMARCA1, ALDOA, AFDN, KITLG, GCOM1, BSG, TAP1, ATOX1, FADS1, MYO5B, IL1RAP, PPP2R2A, GPR176, HLA-DPA1,
GPI, IGFBP3, CPS1, PKD1, TGFBI, GNAI3, TIMP2, TLR8, GHR, PPP2R2B, IDH3A, PRSS3, TECR, COL2A1, SLC2A1, ITPR2, CCL20, MMP7, LIFR, PSCA, SPARC, IDH3B, SMPD3, MSI1, LIN9,
MLANA, RRAS, MCM8, PAOX, XPR1, IGFBP2, CD101, F7, FOXA2, PTDSS1, MDK, MMP12, ZFPM2, GH1, HTATIP2, MMP23B, CLEC3B, LY96, HLA-DPB1, ADAM17, PEX2, ANGPTL7, PTER, SIM2, RHCE,
SERPINB1, PTPRF, MLH1, PDPN, KNG1, IRF9, LCT, DMRTA1, ITGB2, PDGFRB, CDH4, SLC26A6, PEG3, GAK, TTC34, THRSP, SNRNP40, TNFRSF12A, SPINT1, FBN1, IRF6, GLB1, PRKCZ, FOXF1, ENTPD1,
ESPN, BTD, CCDC27, FUT4, CTLA4, PDXP, ATG16L1, MKI67, IGFBP1, BLTP1, TLR2, NKX2-3, NTHL1, EYA4, FOXM1, AURKAIP1, TUBGCP4, GABRD, LARS1, PDHX, SCN2A, MUC3A, TGFB2, RIGI, MIR22,
MBD4, PSMA2, SLC67A1, PTAFR, LRRC32, SYVN1, NEIL1, AFM, GABRA2, TNFAIP6, MMEL1, SCN5A, SLC50A1, CRAT, MCOLN1, COL1A2, AGL, TFAM, OPCML, MTX1, IDH2, ANXA3, INF2, EPHA7, NF1,
DYNC1H1, PCTP, CARM1, HOXB4, SHF, GNPTAB, TFF3, EPHX1, CGA, POLB, PIK3C2A, AP1M2, GALT, MFN1, C3AR1, LGALS3, MYD88, GDF9, ADRA1D, PTPN22, RUNX3, NBEAL2, SOX17, CD40, ARHGEF16,
PRSS21, ARHGEF7, SEMA6C, INVS, HMGA2, ALOX5, RHD, ARG1, SELE, CETP, GCFC2, PDZK1, DVL2, IDH1, SPART, SGO1, RBP1, DLD, CDKN1A, NAAA, NTM, MFN2, AP2M1, GRB2, ZC3H12D,
HGFAC, TMPRSS15, GNAS, TSG101, HLA-DQA1, TBXA2R, PRAMEF12, TPRG1L, UPP1, RAB3D, THEM4, TOB1, DHCR24, S100A8, TFF2, MMD2, NFE2L2, F13A1, CLTC, GFM1, PLD2, REN, RIPK4, ACTA2, MAT2A,
CDIPT, MIR137, NEU2, CDK11A, ACTA1, CBS, CD1D, LAMC2, GBE1, CSH1, MMP9, PRRC2A, STAT1, S100A10, SERAC1, LIG1, SHC3, IL23A, WNT2B, LTBP3, TNFRSF6B, IGLV3-10, CRH, KIR2DL3, TFRC,
CDC6, CSH2, ACOT13, AIRE, GLRX

Gene set: bile duct disease
